# GNF-Pf-2094

Organism: Homo sapiens
Source: DSigDB
Evidence: ChEMBL activity

Targets (1):
- GBA1 (glucosylceramidase beta 1): Potency 17782.8 nM
